Organism: Macaca mulatta
Source: Gene Ontology annotations
Aspect: biological process
Evidence codes: IEA electronic annotation

Genes annotated directly (2):
- PITPNM1 (phosphatidylinositol transfer protein membrane associated 1): involved in, IEA
- PITPNM2 (phosphatidylinositol transfer protein membrane associated 2): involved in, IEA

Further genes annotated to more specific terms (4):
- PIP4K2A (phosphatidylinositol-5-phosphate 4-kinase type 2 alpha)
- PIP4K2B (phosphatidylinositol-5-phosphate 4-kinase type 2 beta)
- PIP4K2C (phosphatidylinositol-5-phosphate 4-kinase type 2 gamma)
- SYNJ1 (synaptojanin 1)

GO term: 1-phosphatidyl-1D-myo-inositol 4,5-bisphosphate metabolic process
The chemical reactions and pathways involving 1-phosphatidyl-1D-myo-inositol 4,5-bisphosphate.
Identifier: GO:1902633
Synonyms: 1-phosphatidyl-1D-myo-inositol 4,5-bisphosphate metabolism
Parent terms: is a glycerophospholipid metabolic process
Child terms with annotated genes: 1-phosphatidyl-1D-myo-inositol 4,5-bisphosphate catabolic process (1); 1-phosphatidyl-1D-myo-inositol 4,5-bisphosphate biosynthetic process (4)
